response to alcohol
Bos taurus, Gene Ontology annotations

Any process that results in a change in state or activity of a cell or an organism (in terms of movement, secretion, enzyme production, gene expression, etc.) as a result of an alcohol stimulus.

Identifier: GO:0097305
Parent terms: is a response to oxygen-containing compound
Child terms with annotated genes: response to prostaglandin E (10); response to ethanol (8); response to cortisol (1); response to cholesterol (12); response to indole-3-methanol (4); response to prostaglandin D (1); cellular response to alcohol (31); response to rapamycin (1); response to camptothecin (2); response to dehydroepiandrosterone (5); response to 11-deoxycorticosterone (5); response to aldosterone (2); response to forskolin (6); response to phorbol 13-acetate 12-myristate (3)
Aspect: biological process
Evidence codes: IEA electronic annotation; ISS sequence or structural similarity

Genes annotated directly (1):
- GLRA1 (glycine receptor alpha 1): involved in, ISS; IEA

Further genes annotated to more specific terms (53):
- A0AAA9TJD5
- A0AAF6ZDH4
- ABCA2 (ATP binding cassette subfamily A member 2)
- ADAM15 (ADAM metallopeptidase domain 15)
- ADCY1 (adenylate cyclase 1)
- ADCY5 (adenylate cyclase 5)
- ADCY7 (adenylate cyclase 7)
- BLM (BLM RecQ like helicase)
- BRCA1 (BRCA1 DNA repair associated)
- CCL3 (chemokine (C-C motif) ligand 3)
- CCR5 (C-C motif chemokine receptor 5)
- CDH1 (cadherin 1)
- CFTR (CF transmembrane conductance regulator)
- CSN1S1 (casein alpha s1)
- CSN1S2 (casein alpha-S2)
- CSN2 (casein beta)
- CSN3 (casein kappa)
- CTNNB1 (catenin beta 1)
- DBH (dopamine beta-hydroxylase)
- GNAI1 (G protein subunit alpha i1)
- GNAQ (G protein subunit alpha q)
- GNB1 (G protein subunit beta 1)
- GNG2 (G protein subunit gamma 2)
- GPLD1 (glycosylphosphatidylinositol specific phospholipase D1)
- GRIN1 (glutamate ionotropic receptor NMDA type subunit 1)
- GRIN2A (glutamate ionotropic receptor NMDA type subunit 2A)
- GRIN2B (glutamate ionotropic receptor NMDA type subunit 2B)
- JUP (junction plakoglobin)
- KLF9 (KLF transcription factor 9)
- LALBA (lactalbumin alpha)
- LARP1 (La ribonucleoprotein 1, translational regulator)
- LRP6 (LDL receptor related protein 6)
- MAP4K1 (mitogen-activated protein kinase kinase kinase kinase 1)
- MIR342 (microRNA mir-342)
- NFE2L1 (NFE2 like bZIP transcription factor 1)
- OSBPL7 (oxysterol binding protein like 7)
- PMVK (phosphomevalonate kinase)
- PTCH1 (patched 1)
- PTGER1 (prostaglandin E receptor 1)
- PTGER2 (prostaglandin E receptor 2)
- PTGER4 (prostaglandin E receptor 4)
- PTGFR (prostaglandin F receptor)
- RAD51 (RAD51 recombinase)
- SCN11A (sodium voltage-gated channel alpha subunit 11)
- SLC5A5 (solute carrier family 5 member 5)
- SMAD2 (SMAD family member 2)
- SMO (smoothened, frizzled class receptor)
- SOD1 (superoxide dismutase 1)
- SPHK2 (sphingosine kinase 2)
- TGFB1 (transforming growth factor beta 1)
- TGFBR3 (transforming growth factor beta receptor 3)
- TH (tyrosine hydroxylase)
- WNK4 (WNK lysine deficient protein kinase 4)
